# PLAG1 (PLAG1 zinc finger)

Organism: Homo sapiens
Source: ChEA3 tissue library, muscle
Content: genes co-expressed with the factor in samples of this tissue

Co-expressed genes (300):
SOX4, TMEM144, INPP5F, RP11-324H7.1, EFNA5, SIX3, NKAIN4, PRRT2, MLLT3, BIRC7, BCL11A, ZC2HC1A, H4C3, CPEB1, ANK3, KAT7, MIR1915HG, VN1R31P, RP11-691N7.6, ARHGEF26, FSCN3, KDM5B, SRGAP1, USP51, SPACA1,
MIXL1, OR52J1P, CU104787.1, RIT1, PCDHA5, FGF8, ZNF280B, TGIF2, DCAKD, SUCO, CSAG3, RP11-107P7.2, H3P36, CAND1, NMD3, FZD3, RP11-536C10.21, ZNF286A, H4C15, CMTM7, CSAG1, AC009313.2, BBX, SLC39A10, PLEKHA8,
CDK19, REST, BEX4, TCEAL5, AL031601.5, ZNF738, SS18, OR6C71P, KATNBL1P1, ARID3A, CFC1B, FANCF, TRPC1, LDLRAD2, CTD-2062F14.2, VN1R36P, RP11-118H4.3, POFUT4, VGLL4, SPRING1, IGF2BP3, OTX2, N4BP2, SCAMP5, KLHL42,
H3P6, NOL4L, FBLL1, EFNA4, RPS8, OR5M12P, OR4C16, SAMTOR, DPP6, RP11-180I4.1, CXXC4, PURG, IGF2BP2, SPIN1, NICOL1, OR6C76, RSF1, NAP1L1, BEX3, SKIDA1, ANKRD13D, ST20, MAP9, RYBP, PAQR8,
VPS35, CTRL, ZNF12, ARL5B, TSPYL3, OR6C75, WEE1, PBX3, PRCP, SINHCAF, RP11-235G24.2, WNK3, HIC2, ZC4H2, FABP5P4, MAGED2, ASXL3, PTMA, RP11-864N7.1, DCAF7, GDI2, CEP57, HS2ST1, MEX3A, CSRNP3,
THG1L, AGPAT4, SERINC5, TCF25, ZNF260, CEP41, TDRP, RP11-123C21.2, SENP1, DAAM1, MAGED4B, ZNHIT1, RP11-318G8.2, MARK2P5, PTPRD, TSPAN6, SSC4D, SLC36A4, RP11-536C10.14, TANC2, SGPL1, CBX5, RP11-603B24.6, CIMAP3, NSUN7,
RPS29, ETNK1, NSD3, MTA3, ETV1, RP11-354K4.1, HMGB3P5, ZSCAN12, USP6NL, OR7E103P, WASF1, RPL7P9, DLG3, ZNF334, TMEM183A, OR4G11P, AFF2, ZNF618, OR4A3P, DSP, SLC18A3, SLC30A7, RP11-814E24.1, GDF11, OR14C36,
BMS1P19, TOP6BL, CEP290, OR5F1, CUX2P1, SHH, KCNMB4, XPNPEP1, RP11-382A20.3, APOBEC3AP1, SOX12, ZNF561, OR11G1P, TCEAL8, RP11-419N10.6, CDIN1, RBMS1, LRRC1, ZIK1, RAB2B, OR7E41P, ZNF711, LDAH, OR4P4, CCDC34,
MEX3C, GPR161, RP5-994D16.11, RP11-484L7.1, CD72, PAFAH1B2, DNAJC6, PTPRK, ABI2, ZNF462, ZNF521, TIA1, PARD6G, HNRNPA1P40, IGF2BP1, CTDSPL2, NEFMP1, SMARCA1, GPX7, AC012497.2, APPBP2, TBX20, FBXO7, ZNF627, CBL,
CD37, ALDH7A1, DYNC1I2, AHSG, TMTC3, OR5BC1P, KIAA0753, RP4-753D5.3, NIPSNAP1, RABL2A, EXTL2, OR6C64P, TTC39CP1, PIGM, MIER1, TMED3, RP11-415I12.2, NAV2, ELMOD2, SIKE1, QPRT, PLEKHA5, TLCD5, MYL6, CAPN12,
AVL9, PCMTD1P2, SALL2, CST12P, RP11-265D19.7, PCDH7, FBXO17, RP11-622J9.1, ADNP2, KCTD1, DPY19L4, AC104698.2, RNMT, SEPTIN7, ENTPD4, CTPS2, KLHL7, RASL11B, PRDM14, WIPF2, ROR1, RHPN2, RPL5, CTTNBP2, AP000619.5,
TRIQK, REEP3, TUSC3, ZNF625, DIP2B, FOXP1, MACROH2A1, STK26, TRIM27, ARSD, CAPRIN1, MTND2P7, UNC5D, FIGN, DRC11, PCYT1B, SLC25A14, RHOBTB3, AC005752.10, SCRN1, EEF1A1P31, CTC-359D24.3, LIN7A, ARHGAP42, EZR
